Compound: darigabat
Species: Homo sapiens
Database: Probes & Drugs

Targets (23):
- CYP2B6 (cytochrome P450 family 2 subfamily B member 6): biochemical pActivity 4.11
- CYP2C19 (cytochrome P450 family 2 subfamily C member 19): biochemical pActivity 4.4
- CYP2C8 (cytochrome P450 family 2 subfamily C member 8): biochemical pActivity 4.28
- CYP2C9 (cytochrome P450 family 2 subfamily C member 9): biochemical pActivity 4.96
- CYP2D6 (cytochrome P450 family 2 subfamily D member 6 (gene/pseudogene)): biochemical pActivity 4.09
- GABRA1 (gamma-aminobutyric acid type A receptor subunit alpha1): agonist; drug target
- GABRA2 (gamma-aminobutyric acid type A receptor subunit alpha2): allosteric modulator; biochemical pActivity 8.61
- GABRA3 (gamma-aminobutyric acid type A receptor subunit alpha3): cellular pActivity 8.96
- GABRA4 (gamma-aminobutyric acid type A receptor subunit alpha4): agonist; drug target
- GABRA5 (gamma-aminobutyric acid type A receptor subunit alpha5): cellular pActivity 7.75
- GABRA6 (gamma-aminobutyric acid type A receptor subunit alpha6): agonist; drug target
- GABRB1 (gamma-aminobutyric acid type A receptor subunit beta1): agonist; drug target
- GABRB2 (gamma-aminobutyric acid type A receptor subunit beta2): cellular pActivity 7.75
- GABRB3 (gamma-aminobutyric acid type A receptor subunit beta3): cellular pActivity 8.96
- GABRD (gamma-aminobutyric acid type A receptor subunit delta): agonist; drug target
- GABRE (gamma-aminobutyric acid type A receptor subunit epsilon): agonist; drug target
- GABRG1 (gamma-aminobutyric acid type A receptor subunit gamma1): agonist; drug target
- GABRG2 (gamma-aminobutyric acid type A receptor subunit gamma2): cellular pActivity 7.75
- GABRG3 (gamma-aminobutyric acid type A receptor subunit gamma3): agonist; drug target
- GABRP (gamma-aminobutyric acid type A receptor subunit pi): agonist; drug target
- GABRQ (gamma-aminobutyric acid type A receptor subunit theta): agonist; drug target
- KCNH2 (potassium voltage-gated channel subfamily H member 2): biochemical pActivity 4.57
- TACR2 (tachykinin receptor 2): biochemical pActivity 4.68
